Organism: Homo sapiens
Source: Gene Ontology annotations
Aspect: biological process
Evidence codes: IMP mutant phenotype

Genes annotated directly (1):
- ARHGEF7 (Rho guanine nucleotide exchange factor 7): involved in, IMP PMID:27012601

GO term: negative regulation of microtubule nucleation
Any process that stops, prevents or reduces the frequency, rate or extent of microtubule nucleation.
Identifier: GO:1905833
Synonyms: down regulation of microtubule nucleation; down-regulation of microtubule nucleation; downregulation of microtubule nucleation
Parent terms: is a regulation of microtubule nucleation; is a negative regulation of microtubule polymerization
Regulates: negatively regulates microtubule nucleation
